# Mycobacterium abscessus Infection

Organism: Homo sapiens
Source: DisGeNET, all sources
Class: Disease or Syndrome

Score 0.3 or more (1):
IFNGR1

Score below 0.1, mostly text-mined (5):
- CD40LG (CD40 ligand)
- CFTR (CF transmembrane conductance regulator)
- IFNG (interferon gamma)
- IL2 (interleukin 2)
- SERPINA1 (serpin family A member 1)

UMLS: C1608955
